# Brain - Putamen (Basal Ganglia) Male 60-69

Organism: Homo sapiens
Source: Enrichr library GTEx Tissues V8 2023
Set type: genes expressed above or below average in a tissue or tissue sample
Resource: https://gtexportal.org/home/

Up-regulated or higher (100):
ADORA2A AMBN ANO3 ARPP19 ARPP21 ASPHD1 BAALC C1QTNF4 CACNG4 CERCAM CERS1 CHAT CNDP1 CORT CPLX1 CST3 CTXN1 CYP46A1 DACT2 DGKB DLX6 DRD1 DRD2 EFR3B ENHO
ENTPD3 ETNPPL EYA1 FBXL16 FKBP1B GAD2 GBX2 GNAL GNG7 GPR6 GPR88 GPRC5B GRM3 HCN2 HDAC11 HPCA HRH3 HS3ST5 HSPBP1 HTR1D JAKMIP1 KCNF1 KCNH4 KCTD17 LGI3
LRRC10B LRTM2 MAPK4 MEGF10 METRN MLC1 MT3 NGEF NRGN OLIG2 ONECUT2 OPALIN OTOF PCP4 PDE10A PDE1B PENK PPP1R1B PPP3CA PRR18 PRR7 PSD2 PTPN5 QDPR RAB40B
RASD2 RESP18 RGS14 RGS20 RGS9 RLBP1 RPRML SCN4B SIX3 SLC18A3 SLC1A2 SLC24A2 SLC25A23 SLC39A12 SLC6A12 SOWAHA SP9 SPEF1 ST8SIA3 SYNDIG1L TAC1 TMEM235 TSC22D4 TTYH1 YJEFN3
